Organism: Canis lupus familiaris
Source: Gene Ontology annotations
Aspect: molecular function
Evidence codes: IBA biological aspect of ancestor; IEA electronic annotation

Genes annotated directly (5):
- CREBBP (CREB binding protein): enables, IEA; IBA
- EP300 (E1A binding protein p300): enables, IEA; IBA
- KAT14: enables, IBA; IEA
- NAA60 (N-alpha-acetyltransferase 60, NatF catalytic subunit): enables, IBA; IEA
- TAF10 (TATA-box binding protein associated factor 10): contributes to, IEA

Genes annotated directly: enables, IEA (13):
A0A8I3PPJ5, CLOCK, GTF3C4, HAT1, KAT2A, KAT2B, KAT5, KAT6A, KAT6B, KAT7, KAT8, MCM3AP, TAF1

Further genes annotated to more specific terms (6):
BRPF1, NAA50, NAA40, BRPF3, ATF2, ING3

GO term: histone acetyltransferase activity
Catalysis of the reaction: L-lysyl-[histone] + acetyl-CoA = N6-acetyl-L-lysyl-[histone] + CoA + H+.
Identifier: GO:0004402
Synonyms: histone acetylase activity; histone lysine acetyltransferase activity
Parent terms: is a protein-lysine-acetyltransferase activity; is a histone modifying activity
Child terms with annotated genes: histone H3 acetyltransferase activity (11); histone H4 acetyltransferase activity (13); histone H2A acetyltransferase activity (2); histone H2B acetyltransferase activity (2); histone H1 acetyltransferase activity (2)
